# Body mass index

Organism: Homo sapiens
Source: Harmonizome dataset GWAS Catalog SNP-Phenotype Associations
Set type: phenotype
Association: gene-phenotype associations by manual GWAS curation
Measurement: genetic association by data aggregation from genome-wide association and other genetic association studies

An indicator of body density as determined by the relationship of BODY WEIGHT to BODY HEIGHT. BMI=weight (kg)/height squared (m2). BMI correlates with body fat (ADIPOSE TISSUE). Their relationship varies with age and gender. For adults, BMI falls into these categories: below 18.5 (underweight); 18.5-24.9 (normal); 25.0-29.9 (overweight); 30.0 and above (obese). (National Center for Health Statistics, Centers for Disease Control and Prevention) (Experimental Factor Ontology, EFO_0004340)

Genes (49):
- FTO (FTO alpha-ketoglutarate dependent dioxygenase)
- BDNF (brain derived neurotrophic factor)
- SH2B1 (SH2B adaptor protein 1)
- TFAP2B (transcription factor AP-2 beta)
- MAP2K5 (mitogen-activated protein kinase kinase 5)
- QPCTL (glutaminyl-peptide cyclotransferase like)
- GIPR (gastric inhibitory polypeptide receptor)
- ADCY3 (adenylate cyclase 3)
- POC5 (POC5 centriolar protein)
- SLC39A8 (solute carrier family 39 member 8)
- LINGO2 (leucine rich repeat and Ig domain containing 2)
- CDKAL1 (CDKAL1 threonylcarbamoyladenosine tRNA methylthiotransferase)
- KCNQ1 (potassium voltage-gated channel subfamily Q member 1)
- ZC3H4 (zinc finger CCCH-type containing 4)
- MTCH2 (mitochondrial carrier 2)
- NRXN3 (neurexin 3)
- ALDH2 (aldehyde dehydrogenase 2 family member)
- CADM2 (cell adhesion molecule 2)
- ITIH4 (inter-alpha-trypsin inhibitor heavy chain 4)
- MTIF3 (mitochondrial translational initiation factor 3)
- BDNF-AS (BDNF antisense RNA)
- STK33 (serine/threonine kinase 33)
- COL6A5 (collagen type VI alpha 5 chain)
- AKAP19 (A-kinase anchoring protein 19)
- ETV5 (ETS variant transcription factor 5)
- NT5C2 (5'-nucleotidase, cytosolic II)
- EFR3B (EFR3 homolog B)
- SEC16B (SEC16 homolog B, endoplasmic reticulum export factor)
- ADCY9 (adenylate cyclase 9)
- PAX6-AS1 (PAX6 antisense RNA 1)
- CCK (cholecystokinin)
- LOC102723409 (uncharacterized LOC102723409)
- KCNH5 (potassium voltage-gated channel subfamily H member 5)
- EIF2AK4 (eukaryotic translation initiation factor 2 alpha kinase 4)
- MIR9-2HG (MIR9-2 host gene)
- DTX2P1-UPK3BP1-PMS2P11 (DTX2P1-UPK3BP1-PMS2P11 readthrough, transcribed pseudogene)
- GALNT13 (polypeptide N-acetylgalactosaminyltransferase 13)
- LINC01621 (long independently transcribed non-coding RNA 1621)
- LRRC7 (leucine rich repeat containing 7)
- AKR1C6P (aldo-keto reductase family 1 member C6, pseudogene)
- APOL5 (apolipoprotein L5)
- LPP (LIM domain containing preferred translocation partner in lipoma)
- MARCHF6 (membrane associated ring-CH-type finger 6)
- KLHL32 (kelch like family member 32)
- LOC101927169
- GRIK1 (glutamate ionotropic receptor kainate type subunit 1)
- PAX7 (paired box 7)
- ZNF804B (zinc finger protein 804B)
- ANKS1B (ankyrin repeat and sterile alpha motif domain containing 1B)

Link: https://www.ebi.ac.uk/gwas/search?query=Body mass index
